Structure: embryonic/larval peritracheal cell
Species: Drosophila melanogaster
Database: Alliance of Genome Resources curated wild-type expression
Description: Cell located at the branch points of the embryonic or larval trachea. It is part of a bilaterally-symmetrical, segmentally-repeated cluster of three cells that are connected by cytoplasmic processes (Laneve et al., 2013). These clusters are found in six abdominal segments, one to three thoracic segments and the head region (Laneve et al., 2013). One cell per cluster is a non-neuronal peptidergic cell (PM cell), which shows a complex morphology and extends several cytoplasmic processes. The PM cell is located on the main dorsal trunk trachea and the non-peptidergic cells (PMa cells) are located on the transverse tracheal connective (O'Brien and Taghert, 1998; Laneve et al., 2013).
Identifier: FBbt:00006017
Synonyms: embryonic/larval PT cell; larval peritracheal cell
Parent terms: is a peritracheal cell; part of larval tracheal system
Child terms with annotated genes: embryonic/larval peritracheal PM cell (1)

Genes expressed here (4):
- dimm (dimmed): (second instar larval stage, in situ reporter) PMID:9405303; (third instar larval stage, in situ reporter) PMID:9405303; 3 more
- gcm (glial cells missing): (embryonic stage 13, in situ reporter) PMID:23276603; (third instar larval stage, in situ reporter) PMID:23276603; 1 more
- Kdm2 (Lysine demethylase 2): (first instar larval stage, in situ reporter) PMID:9405303; (third instar larval stage, in situ reporter) PMID:9405303; 1 more
- Phm (Peptidylglycine-alpha-hydroxylating monooxygenase): (third instar larval stage, immunohistochemistry) PMID:12642483; (third instar larval stage, immunohistochemistry) PMID:9405303

Further genes annotated to more specific terms (1):
ETH
